AMPA glutamate receptor complex
Bos taurus, Gene Ontology annotations

An assembly of four or five subunits which form a structure with an extracellular N-terminus and a large loop that together form the ligand binding domain. The C-terminus is intracellular. The ionotropic glutamate receptor complex itself acts as a ligand gated ion channel; on binding glutamate, charged ions pass through a channel in the center of the receptor complex. The AMPA receptors mediate fast synaptic transmission in the CNS and are composed of subunits GluR1-4, products from separate genes. These subunits have an extracellular N-terminus and an intracellular C-terminus.

Identifier: GO:0032281
Synonyms: alpha-amino-3-hydroxy-5-methyl-4-isoxazolepropionic acid selective glutamate receptor complex; AMPA-selective glutamate receptor complex
Parent terms: is a ionotropic glutamate receptor complex
Aspect: cellular component
Evidence codes: IBA biological aspect of ancestor; IEA electronic annotation; ISS sequence or structural similarity

Genes annotated directly (4):
- ABHD6 (abhydrolase domain containing 6, acylglycerol lipase): part of, IBA; IEA
- CACNG3 (calcium voltage-gated channel auxiliary subunit gamma 3): part of, ISS; IBA; IEA
- CACNG4 (calcium voltage-gated channel auxiliary subunit gamma 4): part of, IBA; IEA
- VWC2 (von Willebrand factor C domain containing 2): part of, IBA; IEA

Genes annotated directly: part of, IBA (7):
- CACNG7 (calcium voltage-gated channel auxiliary subunit gamma 7)
- GRIA2 (glutamate ionotropic receptor AMPA type subunit 2)
- CACNG8 (calcium voltage-gated channel auxiliary subunit gamma 8)
- GRIA3 (glutamate ionotropic receptor AMPA type subunit 3)
- CACNG5 (calcium voltage-gated channel auxiliary subunit gamma 5)
- GRID2 (glutamate ionotropic receptor delta type subunit 2)
- SHISA8 (shisa family member 8)

Genes annotated directly: part of, IEA (9):
- OLFM3 (olfactomedin 3)
- VWC2L (von Willebrand factor C domain containing 2 like)
- SHISA9 (shisa family member 9)
- SACM1L (SAC1 like phosphatidylinositide phosphatase)
- DLG4 (discs large MAGUK scaffold protein 4)
- SHISA6 (shisa family member 6)
- GRIA1 (glutamate ionotropic receptor AMPA type subunit 1)
- NRN1 (neuritin 1)
- CPT1C (carnitine palmitoyltransferase 1C)
